median eminence
Mus musculus, Alliance of Genome Resources curated wild-type expression

Identifier: EMAPA:17521
Parent terms: part of neurohypophysis
Aspect: anatomical structure

Genes expressed here (18):
- Abca2 (ATP-binding cassette, sub-family A member 2): (TS28, immunohistochemistry) PMID:22860215
- Amhr2 (anti-Mullerian hormone type 2 receptor): (TS28, immunohistochemistry) PMID:26753790
- Atp1b1 (ATPase, Na+/K+ transporting, beta 1 polypeptide): (TS23, RNA in situ) PMID:21267068
- Avp (arginine vasopressin): (TS22, immunohistochemistry) PMID:15182301; (TS24, immunohistochemistry) PMID:15182301; 3 more
- Cck (cholecystokinin): (TS22, RNA in situ) PMID:18462884; (TS25, immunohistochemistry) PMID:18462884; 2 more
- Cdh8 (cadherin 8): (TS26, immunohistochemistry) PMID:22860215; (TS28, immunohistochemistry) PMID:22860215
- Crh (corticotropin releasing hormone): (TS23, immunohistochemistry) PMID:38577026; (TS28, knock-in reporter) PMID:37599997
- Gap43 (growth associated protein 43): (TS22, immunohistochemistry) PMID:15182301
- Gfap (glial fibrillary acidic protein): (TS28, immunohistochemistry) PMID:26110920
- Gnrh1 (gonadotropin releasing hormone 1): (TS25, immunohistochemistry) PMID:18930956; (TS25, immunohistochemistry) PMID:18462884; 9 more
- Gpr50 (G-protein-coupled receptor 50): (TS28, immunohistochemistry) PMID:22860215; (TS26, immunohistochemistry) PMID:22860215
- Nrcam (neuronal cell adhesion molecule): (TS24, immunohistochemistry) PMID:11329126; (TS27, immunohistochemistry) PMID:11329126
- Pdcd1lg2 (programmed cell death 1 ligand 2): (TS28, immunohistochemistry) PMID:23090063
- Slc12a2 (solute carrier family 12, member 2): (TS28, immunohistochemistry) PMID:26110920
- Slc12a5 (solute carrier family 12, member 5): (TS28, immunohistochemistry) PMID:26110920
- Slc4a2 (solute carrier family 4 (anion exchanger), member 2): (TS28, immunohistochemistry) PMID:26110920
- Slc4a3 (solute carrier family 4 (anion exchanger), member 3): (TS28, immunohistochemistry) PMID:26110920
- Tmeff1 (transmembrane protein with EGF-like and two follistatin-like domains 1): (TS28, RNA in situ) PMID:11025219
